# chondroitin sulfate proteoglycan catabolic process

Organism: Drosophila melanogaster
Source: Gene Ontology annotations
Aspect: biological process
Evidence codes: IC inferred by curator; ISS sequence or structural similarity

The chemical reactions and pathways resulting in the breakdown of chondroitin sulfate proteoglycans, which consist of a core protein linked to a chondroitin sulfate glycosaminoglycan. The chondroitin sulfate chain is composed of the repeating disaccharide unit beta-(1,4)-D-glucuronic acid-beta-(1,3)-N-acetyl-D-galactosamine, the latter of which can be O-sulfated.

Genes annotated directly (2):
- Hexo1 (Hexosaminidase 1): involved in, IC
- betaGlu (beta glucuronidase): involved in, ISS

Identifier: GO:0030207
Synonyms: chondroitin sulfate breakdown; chondroitin sulfate catabolism; chondroitin sulfate degradation; chondroitin sulphate catabolic process; chondroitin sulphate catabolism
Parent terms: is a proteoglycan catabolic process; is a chondroitin sulfate proteoglycan metabolic process
